GO term: mitochondrial translational termination
Species: Saccharomyces cerevisiae S288C
Database: Gene Ontology annotations
Description: The process resulting in the release of a polypeptide chain from the ribosome in a mitochondrion, usually in response to a termination codon (note that mitochondria use variants of the universal genetic code that differ between different taxa).
Identifier: GO:0070126
Synonyms: mitochondrial translation termination
Parent terms: is a translational termination; part of mitochondrial translation
Aspect: biological process
Evidence codes: IBA biological aspect of ancestor; IEA electronic annotation; IGI genetic interaction; IMP mutant phenotype

Genes annotated directly (3):
- MRF1 (Mrf1p): involved in, IGI with 15S_RRNA PMID:1475194; IMP PMID:15827612; IEA
- PTH4 (Pth4p): involved in, IBA
- RRF1 (Rrf1p): involved in, IBA
